# RNF157

Organism: Homo sapiens
Source: miEAA, NPInter mature

microRNAs (47):
hsa-miR-103a-2-5p, hsa-miR-106a-3p, hsa-miR-106b-3p, hsa-miR-107, hsa-miR-1262, hsa-miR-134-5p, hsa-miR-149-3p, hsa-miR-15b-3p, hsa-miR-204-5p, hsa-miR-205-3p, hsa-miR-20b-3p, hsa-miR-21-3p, hsa-miR-211-5p, hsa-miR-223-3p, hsa-miR-224-5p, hsa-miR-302a-3p, hsa-miR-302b-3p, hsa-miR-302d-3p, hsa-miR-302e, hsa-miR-3064-3p, hsa-miR-30a-3p, hsa-miR-30b-3p, hsa-miR-30c-1-3p, hsa-miR-30d-3p, hsa-miR-30e-3p,
hsa-miR-3118, hsa-miR-3136-5p, hsa-miR-3184-3p, hsa-miR-330-3p, hsa-miR-373-3p, hsa-miR-377-3p, hsa-miR-423-5p, hsa-miR-4328, hsa-miR-452-3p, hsa-miR-4676-3p, hsa-miR-4782-5p, hsa-miR-483-3p, hsa-miR-519d-3p, hsa-miR-520f-3p, hsa-miR-526b-3p, hsa-miR-623, hsa-miR-6504-3p, hsa-miR-664a-3p, hsa-miR-6835-3p, hsa-miR-892c-3p, hsa-miR-93-3p, hsa-miR-942-5p
